Organism: Homo sapiens
Source: Harmonizome dataset HPO Gene-Disease Associations
Set type: phenotype
Association: gene-phenotype associations by mapping disease genes to disease phenotypes
Measurement: association by data aggregation

Genes (34):
- SLC34A1 (solute carrier family 34 member 1)
- ABCB4 (ATP binding cassette subfamily B member 4)
- CYP2R1 (cytochrome P450 family 2 subfamily R member 1)
- PGAP2 (post-GPI attachment to proteins 2)
- SEC63 (SEC63 protein translocation regulator)
- PGAP3 (post-GPI attachment to proteins phospholipase 3)
- SC5D (sterol-C5-desaturase)
- PIGA (phosphatidylinositol glycan anchor biosynthesis class A)
- CYP27B1 (cytochrome P450 family 27 subfamily B member 1)
- SLC34A3 (solute carrier family 34 member 3)
- COG4 (component of oligomeric golgi complex 4)
- FGF23 (fibroblast growth factor 23)
- PHEX (phosphate regulating endopeptidase X-linked)
- ALPL (alkaline phosphatase, biomineralization associated)
- AKR1D1 (aldo-keto reductase family 1 member D1)
- PIGO (phosphatidylinositol glycan anchor biosynthesis class O)
- PRKCSH (PRKCSH beta subunit of glucosidase II)
- HNF1B (HNF1 homeobox B)
- LBR (lamin B receptor)
- PIGV (phosphatidylinositol glycan anchor biosynthesis class V)
- SLC2A2 (solute carrier family 2 member 2)
- SOST (sclerostin)
- TCIRG1 (T cell immune regulator 1, ATPase H+ transporting V0 subunit a3)
- FKBP10 (FKBP prolyl isomerase 10)
- CYP7B1 (cytochrome P450 family 7 subfamily B member 1)
- SLC39A4 (solute carrier family 39 member 4)
- PTH1R (parathyroid hormone 1 receptor)
- ABCB11 (ATP binding cassette subfamily B member 11)
- TNFRSF11A (TNF receptor superfamily member 11a)
- FAM20C (FAM20C golgi associated secretory pathway kinase)
- CSF3R (colony stimulating factor 3 receptor)
- VDR (vitamin D receptor)
- VCP (valosin containing protein)
- SQSTM1 (sequestosome 1)

Gene list: abnormality of alkaline phosphatase activity
An abnormality of alkaline phosphatase activity. (Human Phenotype Ontology, HP_0004379)
Link: http://compbio.charite.de/hpoweb/showterm?id=HP:0004379
